mef2c
Homo sapiens, Harmonizome dataset GeneRIF Biological Term Annotations

myocyte enhancer factor 2C. This locus encodes a member of the MADS box transcription enhancer factor 2 (MEF2) family of proteins, which play a role in myogenesis. The encoded protein, MEF2 polypeptide C, has both trans-activating and DNA binding activities. This protein may play a role in maintaining the differentiated state of muscle cells. Mutations and deletions at this locus have been associated with severe mental retardation, stereotypic movements, epilepsy, and cerebral malformation. Alternatively spliced transcript variants have been described. [provided by RefSeq, Jul 2010] (NCBI Entrez Gene Database, 4208)

Set type: biological term
Association: gene-biological term associations from literature-supported statements describing functions of genes
Measurement: association by literature curation

Genes (27):
AR CDKL5 CTNNA3 CTNNB1 GATA3 GTF2IRD1 HABP4 IFRD1 MAML1 MEF2A MEF2C MYOD1 MYOG NAMPT NFATC2 NKX2-1 NKX2-2 NKX2-5 NOTCH1 NR4A1 PPARGC1A PPARGC1B SREBF1 SRPK3 TAX1BP1
TCF4 TP53
